Organism: Caenorhabditis elegans
Source: WormEnrichr library GO Molecular Function 2018
Set type: genes annotated to a Gene Ontology molecular function

Genes (11):
unc-32, vha-1, vha-11, vha-12, vha-13, vha-16, vha-2, vha-4, vha-5, vha-6, vha-7

Gene set: proton-transporting ATPase activity, rotational mechanism (GO:0046961)
